MAFF_K562_hg19_1 (part 1 of 2)
Homo sapiens, Harmonizome dataset ENCODE Transcription Factor Binding Site Profiles

Set type: transcription factor binding site profile
Association: gene-transcription factor binding site profile associations by binding of transcription factor near transcription start site of gene in cell line
Measurement: transcription factor DNA-binding by ChIP-seq

Genes (5827):
AAAS, AAGAB, AAK1, AAR2, AARS2, AARSD1, AASDH, ABCA11P, ABCA15P, ABCA17P, ABCA3, ABCA7, ABCB11, ABCB6, ABCB8, ABCC10, ABCC2, ABCC4, ABCC5, ABCD3, ABCD4, ABCE1, ABCF2, ABCF3, ABCG2,
ABHD18, ABHD3, ABHD4, ABHD5, ABI1, ABI2, ABITRAM, ABL2, ABLIM1, ABLIM3, ABO, ABRAXAS1, ABT1, ABTB2, ACAA2, ACAD10, ACAD9, ACADM, ACADSB, ACADVL, ACAP2, ACBD3, ACBD5, ACCS, ACCSL,
ACIN1, ACOT13, ACOX3, ACP2, ACSM1, ACSM3, ACSM4, ACTA2, ACTR1A, ACTR1B, ACTR2, ACTR3, ACTR3B, ACTR3C, ACTR6, ACVR1, ACVR2A, ACVRL1, ACYP1, ACYP2, ADAM20P1, ADAM9, ADAMTS14, ADAMTS3, ADAMTS4,
ADAMTS6, ADAMTS8, ADAR, ADARB1, ADAT1, ADAT3, ADCK5, ADD1, ADD2, ADGRB3, ADGRE1, ADGRV1, ADH5, ADHFE1, ADI1, ADIRF, ADK, ADNP, ADPGK, ADPRM, ADRM1, AEBP2, AEN, AFDN-DT, AFF1,
AFF4, AFG1L, AFG2A, AFG2B, AFG3L2, AFTPH, AGA, AGAP2, AGAP3, AGBL3, AGBL5, AGL, AGMAT, AGO3, AGPAT1, AGPAT5, AGPS, AGRP, AGTPBP1, AGTRAP, AHCTF1, AHCYL1, AHCYL2, AHI1, AHI1-DT,
AHSA1, AHSA2P, AHSG, AHSP, AIDA, AIF1L, AIFM2, AIG1, AIM2, AJM1, AKAP1, AKAP10, AKAP11, AKAP14, AKAP17A, AKAP6, AKIRIN1, AKIRIN2, AKR1B10, AKR1D1, AKR1E2, AKR7A2, AKT1S1, AKT2, ALAD,
ALDH1A2, ALDH1B1, ALDH3A2, ALDH3B1, ALDH4A1, ALDH5A1, ALDH6A1, ALDH9A1, ALG1, ALG13, ALG2, ALG3, ALG8, ALKBH2, ALKBH5, ALKBH6, ALKBH7, ALKBH8, ALOX12P2, ALOXE3, ALPK1, ALS2, ALX3, AMBP, AMBRA1,
AMD1, AMER1, AMOT, AMT, AMZ2, AMZ2P1, ANAPC1, ANAPC10, ANAPC13, ANAPC15, ANAPC16, ANAPC7, ANG, ANGEL2, ANGPTL3, ANGPTL6, ANKFY1, ANKHD1, ANKHD1-EIF4EBP3, ANKMY2, ANKRA2, ANKRD12, ANKRD13A, ANKRD13C, ANKRD13C-DT,
ANKRD18DP, ANKRD30BL, ANKRD37, ANKRD39, ANKRD40, ANKRD42, ANKRD45, ANKRD49, ANKRD52, ANKRD54, ANKS1A, ANLN, ANO6, ANO8, ANP32B, ANP32E, ANTXR2, ANXA11, ANXA2, ANXA2R, ANXA4, ANXA7, AP1AR, AP1B1, AP1G1,
AP1M1, AP2A1, AP2B1, AP2M1, AP2S1, AP3B1, AP3M1, AP3S2, AP4B1, AP4E1, AP4S1, AP5M1, AP5S1, AP5Z1, APBB1IP, APLF, APLP1, APOBEC3A, APOBEC3C, APOC1, APOC1P1, APOE, APOL1, APOL2, APOL3,
APOLD1, APOM, APRT, APTX, AQP3, AQR, ARAF, ARAP3, ARCN1, ARF1, ARF3, ARF4, ARFGEF1, ARHGAP1, ARHGAP11B, ARHGAP12, ARHGAP18, ARHGAP19, ARHGAP19-SLIT1, ARHGAP25, ARHGAP29, ARHGAP33, ARHGAP4, ARHGAP5, ARHGAP5-AS1,
ARHGDIB, ARHGEF10, ARHGEF12, ARHGEF9, ARID1B, ARID3A, ARID3B, ARID4B, ARID5B, ARL1, ARL15, ARL2BP, ARL4A, ARL4D, ARL5A, ARL5B, ARL6IP4, ARL6IP6, ARL8B, ARMC1, ARMC10, ARMC5, ARMC6, ARMC7, ARMH1,
ARMH3, ARPC1A, ARPC3, ARPC4, ARPC4-TTLL3, ARPC5L, ARPP19, ARRB2, ARRDC1-AS1, ARRDC3, ARRDC4, ARSK, ART4, ARV1, ARVCF, ASAH1, ASAP1, ASAP2, ASAP3, ASB16-AS1, ASB5, ASB7, ASB9, ASCC1, ASCC3,
ASH1L, ASH2L, ASL, ASNSD1, ASPA, ASPM, ASPSCR1, ASXL1, ATAD2, ATAD3A, ATAD5, ATF1, ATF2, ATF3, ATF4, ATF6, ATF6B, ATF7, ATG101, ATG14, ATG16L2, ATG2B, ATG4A, ATG4C, ATG4D,
ATG5, ATG9B, ATL2, ATL3, ATM, ATOH7, ATP10D, ATP1A1, ATP1B1, ATP23, ATP2A2, ATP2B4, ATP2C1, ATP5F1C, ATP5F1D, ATP5IF1, ATP5MC1, ATP5MC2, ATP5MG, ATP5PB, ATP5PD, ATP5PF, ATP5PO, ATP6V0A1, ATP6V0A4,
ATP6V0C, ATP6V0D1, ATP6V0E1, ATP6V1B2, ATP6V1D, ATP6V1F, ATP6V1G2, ATP7B, ATP8A1, ATP8B3, ATP8B5P, ATP9B, ATPAF1, ATPSCKMT, ATXN7L3B, AUH, AUNIP, AURKA, AURKAIP1, AURKAP1, AVL9, AVPI1, AVPR2, AXDND1, AXIN2,
AZIN1, B2M, B3GALNT2, B3GALT4, B3GNT1, B3GNT4, B3GNT5, B4GALNT1, B4GALT3, B4GALT4, B9D2, BABAM1, BABAM2, BACC1, BACH1, BAG2, BAHD1, BAIAP2L1, BANF1, BANF2, BANP, BARD1, BAX, BAZ1A, BAZ1B,
BAZ2A, BBLN, BBS10, BBS4, BBS7, BCAP29, BCAR1, BCAS2, BCAT1, BCCIP, BCKDHB, BCL2L12, BCL2L13, BCL6, BCL7B, BCL7C, BCL9, BCL9L, BCLAF1, BCO1, BDH2, BDNF-AS, BDP1, BEND6, BEND7,
BEST1, BET1, BFSP1, BHLHE40, BHMT2, BICD2, BICDL1, BICDL3P, BID, BIRC2, BIRC6, BKGD, BLCAP, BLMH, BLOC1S2, BLOC1S3, BLOC1S6, BLTP2, BLTP3A, BLTP3B, BLVRA, BLVRB, BLZF1, BMF, BMPR1A,
BMS1, BNIP1, BNIP3, BOD1, BOD1L1, BOP1, BORCS6, BORCS7, BORCS7-ASMT, BPGM, BPHL, BPIFA1, BPNT2, BRAF, BRAP, BRAT1, BRCA1, BRCC3, BRD7P3, BRD9, BRF2, BRI3BP, BRICD5, BRIP1, BRIX1,
BRMS1L, BROX, BRPF1, BRWD1, BSDC1, BSG, BST2, BTAF1, BTBD1, BTBD10, BTBD19, BTD, BTF3, BTF3L4, BTG1, BTG2, BTK, BTN1A1, BTN2A3P, BTN3A2, BTN3A3, BTRC, BUB1, BUB1B, BUD23,
BUD31, BYSL, BZW1, BZW2, C10orf71, C11orf24, C11orf40, C11orf71, C11orf91, C12orf43, C12orf57, C12orf60, C14orf119, C14orf39, C15orf40, C16orf46, C16orf86, C17orf58, C17orf67, C18ORF21, C18orf54, C19orf47, C19orf48P, C19orf53, C19orf73,
C1GALT1, C1GALT1C1, C1orf116, C1orf159, C1orf216, C1orf226, C1orf74, C1QC, C1S, C21orf58, C21orf91, C22orf39, C22orf46P, C2CD2L, C2CD5, C2orf42, C2orf76, C3AR1, C3orf18, C4orf33, C5AR2, C5orf22, C5orf24, C6orf120, C6orf52,
C6orf62, C6orf89, C8orf44, C8orf44-SGK3, C9orf43, CA1, CA11, CA14, CA5B, CAB39L, CABYR, CACYBP, CAD, CALB1, CALB2, CALCOCO1, CALM2, CALM3, CALML4, CALN1, CALU, CAMKMT, CAMLG, CAMSAP1, CAND1,
CANX, CAPG, CAPN2, CAPNS1, CAPNS2, CAPRIN2, CAPZA1, CAPZA2, CARD6, CARD8, CARD8-AS1, CARF, CARS1, CASC3, CASP10, CASP14, CASP2, CASP3, CASP6, CASP9, CASQ2, CASS4, CATIP, CATSPERD, CATSPERG,
CAVIN2, CBFA2T2, CBFB, CBLL1, CBR1, CBR3, CBR4, CBX2, CBX3, CBX4, CBX5, CBX6, CBY1, CC2D1B, CC2D2B, CCDC102B, CCDC116, CCDC12, CCDC126, CCDC136, CCDC14, CCDC146, CCDC158, CCDC159, CCDC163,
CCDC167, CCDC174, CCDC18, CCDC180, CCDC186, CCDC196, CCDC25, CCDC28A, CCDC28B, CCDC34, CCDC47, CCDC50, CCDC61, CCDC69, CCDC7, CCDC8, CCDC80, CCDC86, CCDC88A, CCDC88B, CCDC90B, CCDC92, CCDC93, CCKAR, CCL24,
CCL5, CCL8, CCM2, CCNA2, CCNB2, CCNB3, CCNC, CCND2, CCND3, CCNE1, CCNG1, CCNG2, CCNH, CCNI, CCNJ, CCNK, CCNT1, CCNT2, CCP110, CCR1, CCRL2, CCSAP, CCSER2, CCT3, CCT4,
CCT5, CCT6A, CCT6A2P, CCT8, CD163, CD163L1, CD164, CD274, CD2AP, CD2BP2, CD300A, CD320, CD33, CD4, CD40LG, CD46, CD53, CD55, CD59, CD68, CD69, CD80, CD84, CDC14A, CDC14B,
CDC20, CDC20B, CDC23, CDC25C, CDC27, CDC37, CDC40, CDC42BPA, CDC42EP1, CDC42SE1, CDC42SE2, CDC45, CDC5L, CDC7, CDC73, CDCA2, CDCA7, CDH24, CDIPT, CDK11A, CDK11B, CDK12, CDK15, CDK16, CDK17,
CDK19, CDK4, CDK5, CDK5RAP2, CDK6, CDKAL1, CDKL1, CDKL3, CDKL4, CDKN1A, CDKN1B, CDKN1C, CDKN2C, CDON, CDS2, CDT1, CDV3, CEACAM1, CEACAM6, CEBPB, CEBPE, CEBPZ, CELA1, CELA2A, CENPA,
CENPC, CENPE, CENPF, CENPK, CENPL, CENPN, CENPO, CENPP, CENPS, CENPS-CORT, CENPU, CEP120, CEP135, CEP164, CEP170, CEP19, CEP192, CEP250, CEP290, CEP350, CEP43, CEP44, CEP63, CEP85, CEP85L,
CEP95, CEP97, CEPT1, CERS2, CES1P2, CETN2, CETN3, CFAP20, CFAP210, CFAP221, CFAP36, CFAP418, CFAP57, CFAP68, CFAP74, CFAP77, CFH, CFI, CFL1, CHAC2, CHAF1A, CHAF1B, CHCHD3, CHCHD4, CHD1L,
CHD2, CHD3, CHD4, CHD6, CHD9, CHEK1, CHERP, CHIC2, CHID1, CHIT1, CHMP1A, CHMP1B, CHMP3, CHMP4A, CHPF2, CHRAC1, CHRNA5, CHRNA6, CHTF8, CHUK, CHURC1, CHURC1-FNTB, CIAO1, CIAO2A, CIAPIN1,
CIB1, CIBAR1, CIBAR1-DT, CIDECP1, CIMAP1B, CIP2A, CIRBP, CIRBP-AS1, CIRSR, CISD1, CISH, CITED2, CITED4, CKLF, CKLF-CMTM1, CKS1B, CLASP1, CLASP2, CLCC1, CLCF1, CLCN1, CLCN3, CLCN6, CLDN12, CLDN25,
CLDN6, CLDND1, CLEC2B, CLEC2D, CLEC7A, CLEC9A, CLECL1, CLHC1, CLIC2, CLK1, CLK2, CLN5, CLNS1A, CLOCK, CLP1, CLPB, CLPTM1, CLSTN1, CLSTN3, CLTC, CLTCL1, CLU, CLUHP3, CMAS, CMBL,
CMC2, CMC4, CMIP, CMKLR1, CMPK1, CMTM6, CNBP, CNDP2, CNGB1, CNKSR3, CNNM3, CNNM4, CNOT1, CNOT10, CNOT12, CNOT2, CNOT3, CNOT4, CNOT6, CNOT7, CNOT8, CNP, CNPPD1, CNPY2, CNPY3,
CNPY4, CNRIP1, COA4, COA6, COA7, COASY, COG3, COG4, COG5, COG8, COL16A1, COL1A2, COMMD4, COMMD6, COMMD7, COMMD8, COMTD1, COPA, COPB2, COPE, COPG2, COPS2, COPS3, COPS4, COPS5,
COPS7A, COPZ1, COQ2, COQ4, COQ7, COQ8A, COQ8B, COQ9, CORO1C, CORO7, CORO7-PAM16, CORT, COTL1, COX11, COX14, COX16, COX17, COX18, COX20, COX6B1, COX7B, COX7C, COXFA4, CPA6, CPAP,
CPED1, CPNE1, CPQ, CPSF2, CPSF3, CPT2, CR1L, CRADD, CRAMP1, CRCP, CREB3L2, CREB3L4, CREBL2, CREBZF, CREG1, CREM, CRISP3, CRKL, CRLF3, CRPPA, CRTAP, CRTC2, CRY1, CRY2, CRYAA,
CRYBA4, CRYBB1, CRYBB2P1, CRYBB3, CRYGA, CRYGS, CRYL1, CRYM, CRYZ, CRYZL1, CS, CSAD, CSAG1, CSDE1, CSE1L, CSF1, CSGALNACT2, CSK, CSKMT, CSNK1A1, CSNK1D, CSNK1G3, CSNK2A1, CSPP1, CSRNP2,
CSRNP3, CSTF1, CSTF2T, CSTPP1, CTCFL, CTDP1, CTDSP1, CTDSPL2, CTF1, CTH, CTIF, CTNNA1, CTNNBIP1, CTNND1, CTSA, CTSB, CTSC, CTTN, CTU1, CUEDC2, CUL1, CUL2, CUL3, CUL4B, CUL5,
CUTA, CWC25, CWC27, CWF19L1, CXCL2, CXCL8, CXXC1P1, CYB561D1, CYB5D1, CYB5R1, CYCS, CYP2R1, CYP39A1, CYP3A5, CYP4F3, CYP4F8, CYREN, CYRIB, CYTH1, CYTH3, CYTOR, DAAM1, DAGLA, DAGLB, DAP,
DAP3, DARS1, DARS2, DAZAP1, DBF4, DBF4B, DBI, DBIL5P, DBP, DBR1, DCAF11, DCAF12L2, DCAF16, DCAF4, DCAF5, DCAF6, DCAF8, DCLRE1A, DCLRE1B, DCP1A, DCPH1, DCTD, DCTN1, DCTN2, DCTN3,
DCTN4, DCTPP1, DCUN1D3, DCUN1D5, DCX, DDA1, DDB1, DDB2, DDHD2, DDIAS, DDIT3, DDX1, DDX11L2, DDX12P, DDX18, DDX20, DDX21, DDX23, DDX25, DDX27, DDX28, DDX3X, DDX42, DDX49, DDX5,
DDX54, DDX55, DDX59, DDX6, DDX60L, DEDD, DEDD2, DEFA10P, DEFB122, DEFB132, DENND2C, DENND2D, DENND4A, DENND4C, DENND5A, DENR, DEPDC4, DEPDC5, DERA, DERL1, DESI1, DESI2, DFFA, DGAT2, DGAT2L6,
DGCR6, DGCR6L, DGLUCY, DGUOK, DHDDS, DHFR, DHFR2, DHPS, DHRS11, DHRS3, DHRS9, DHRSX, DHX29, DHX35, DHX37, DHX40, DHX8, DHX9, DIAPH1, DIAPH3, DIDO1, DIPK2A, DIS3, DIS3L, DISP3,
DKC1, DKFZP434J0226, DLAT, DLD, DLEC1, DLG1, DLG4, DLG5, DLK1, DLST, DLX1, DMBX1, DMGDH, DMTF1, DMXL1, DMXL2, DNA2, DNAAF10, DNAAF11, DNAAF3, DNAAF5, DNAAF6, DNAH6, DNAI1, DNAI2,
DNAI7, DNAJA1, DNAJA2, DNAJA3, DNAJA4, DNAJB1, DNAJB12, DNAJB13, DNAJB14, DNAJB2, DNAJB4, DNAJB5, DNAJB6, DNAJB9, DNAJC1, DNAJC12, DNAJC14, DNAJC18, DNAJC2, DNAJC21, DNAJC27, DNAJC27-AS1, DNAJC28, DNAJC30, DNAJC6,
DNAJC7, DNAJC8, DNAJC9, DNAJC9-AS1, DNASE2, DNASE2B, DNM2, DNMT1, DNMT3B, DNPH1, DNTTIP2, DOCK11, DOCK8, DOCK8-AS1, DOHH, DOK2, DONSON, DOT1L, DPF3, DPH1, DPH7, DPM1, DPP3, DPP9, DPRXP4,
DPY19L3, DPY19L4, DPYS, DPYSL5, DR1, DRAM2, DRC12, DRC7, DRC9, DRGX, DROSHA, DSC2, DSCR4, DSCR8, DSCR9, DSE, DSTN, DSTYK, DTL, DTWD2, DTYMK, DUS2, DUS3L, DUS4L, DUSP1,
DUSP10, DUSP13B, DUSP14, DUSP19, DUSP21, DUSP9, DUT, DVL2, DXO, DYM, DYNC1H1, DYNC1I2, DYNC1LI1, DYNC2I1, DYNLRB2, DYNLT4, DYRK1A, DYRK3, DYSF, DZIP3, E2F4, E2F6, E2F7, EAF2, EBAG9,
EBNA1BP2, EBPL, ECE2, ECH1, ECHDC1, ECI1, ECI2, ECM1, ECSIT, EDC3, EDC4, EDEM3, EDN1, EDRF1, EEA1, EED, EEF1A1, EEF1AKMT1, EEF1AKMT3, EEF1D, EEF1G, EEF2, EEF2K, EEIG2, EFCAB11,
EFCAB5, EFHC1, EGF, EGLN3, EGOT, EGR1, EHD1, EHD2, EHD4, EHMT1, EIF1AD, EIF1B, EIF2AK1, EIF2AK3, EIF2B3, EIF2B5, EIF2S3, EIF3A, EIF3B, EIF3F, EIF3H, EIF3J, EIF4A1, EIF4A2, EIF4A3,
EIF4B, EIF4G2, EIF5, EIF5A2, EIF5B, EIF6, EIPR1, ELAPOR2, ELF1, ELK1, ELK4, ELL, ELL2, ELOA, ELOB, ELOF1, ELOVL5, ELOVL6, ELP1, ELP6, EMC1, EMC4, EMC9, EMD, EMG1,
EML2, EML3, EMP3, ENAM, ENC1, ENHO, ENKD1, ENKUR, ENO1, ENO1-AS1, ENOPH1, ENOX2, ENPP5, ENTPD3, ENTPD3-AS1, ENTPD7, ENY2, EOLA1, EOLA2, EP400P1, EPB41L4A-AS1, EPC1, EPC2, EPCIP-AS1, EPDR1,
EPGN, EPHB4, EPHX2, EPM2A, EPM2AIP1, EPRS1, EPS15, EPS8L3, EPSTI1, ERAL1, ERAP1, ERAP2, ERBB3, ERBIN, ERC1, ERCC1, ERCC6, ERCC6L2, ERCC6L2-AS1, EREG, ERGIC2, ERH, ERI1, ERI2, ERI3,
ERICH6, ERLIN2, ERMP1, ERVV-1, ESCO2, ESPL1, ESS2, ESYT1, ETF1, ETFA, ETFRF1, ETV1, ETV2, ETV5, ETV6, EVI5, EVL, EWSR1, EXO1, EXOC4, EXOC5, EXOC8, EXOSC10, EXOSC3, EXOSC4,
EXOSC6, EXOSC8, EXOSC9, EXPH5, EXTL3, EZH1, EZR, F11R, F2R, F2RL3, FAABTP, FABP5P3, FADD, FAF1, FAF2, FAH, FAHD1, FAM110A, FAM117A, FAM135A, FAM13A, FAM156A, FAM168A, FAM168B, FAM170A,
FAM174C, FAM184A, FAM185A, FAM199X, FAM204A, FAM20B, FAM216A, FAM218A, FAM219A, FAM220A, FAM229B, FAM24A, FAM24B, FAM24B-CUZD1, FAM3C, FAM53C, FAM76A, FAM78A, FAM81B, FAM89B, FAN1, FANCA, FANCC, FANCD2, FANCI,
FANCM, FARP2, FARS2, FARSA, FAS, FAS-AS1, FASTKD1, FASTKD2, FASTKD4, FASTKD5, FBXL13, FBXL15, FBXL17, FBXL19, FBXL19-AS1, FBXL20, FBXL4, FBXL5, FBXL8, FBXO15, FBXO22, FBXO30, FBXO33, FBXO34, FBXO4,
FBXO40, FBXO42, FBXO46, FBXO48, FBXO8, FBXW2, FBXW4P1, FCAMR, FCGR2A, FCGRT, FCHO2, FCHSD2, FCRLB, FDX1, FDXACB1, FECH, FEN1, FER, FERMT2, FERMT3, FERRY3, FGD1, FGD6, FGF1, FGF11,
FGF7, FGFBP3, FGFR1OP2, FGG, FH, FHIP1B, FHIP2A, FIRRM, FJX1, FKBP14, FKBP15, FKBP2, FKBP3, FKBP5, FKBP7, FKBP8, FKBPL, FLAD1, FLCN, FLI1, FLII, FLJ13224, FLJ21408, FLJ30679, FLJ36777,
FLJ37035, FLJ42102, FLJ42351, FLNC, FLYWCH1, FLYWCH2, FMC1, FMN1, FMNL2, FMO4, FMO9P, FNBP1L, FNDC3A, FNDC3B, FNDC4, FNTA, FNTB, FOS, FOSL1, FOSL2, FOXD1, FOXI3, FOXL2, FOXL2NB, FOXN2,
FOXO1, FOXO3, FOXO4, FOXRED1, FPR3, FRAT1, FRAT2, FRG1, FRG1BP, FRMD5, FRMD6-AS1, FRRS1, FSAF1, FSBP, FSIP1, FTH1, FTL, FTO, FTSJ3, FTX, FUBP1, FUBP3, FUCA1, FUCA2, FUNDC2,
FURIN, FUS, FUT1, FUT2BP, FUZ, FXR1, FXYD3, FYN, FYTTD1, G0S2, G3BP1, G3BP2, G6PC3, GAA, GAB2, GAB3, GABARAP, GABARAPL1, GABPA, GABPB1, GABPB1-IT1, GABPB2, GABRE, GABRR3, GADD45A,
GADD45G, GAL3ST4, GALK2, GALM, GALNT11, GALNT12, GALNT16, GALNT5, GALNT6, GANC, GAPDH, GAR1, GART, GAS5, GAS6, GAST, GATAD1, GATAD2B, GATB, GATD3, GBA1, GBA1LP, GBF1, GBP6, GCDH,
GCK, GCKR, GCLM, GCN1, GCNT1, GCSH, GDE1, GDF15, GDF9, GDI2, GDPD3, GDPGP1, GEMIN4, GEMIN6, GEMIN8, GEMIN8P4, GEN1, GET3, GFER, GFM2, GFOD3P, GGA3, GGNBP2, GGPS1, GH2,
GHITM, GHRL, GID8, GIMAP6, GIMAP8, GIN1, GINS1, GINS3, GIPC1, GIPC2, GIPR, GJA1, GJB2, GJD4, GK, GLA, GLCE, GLG1, GLIPR1L2, GLO1, GLRA3, GLRX, GLUD1, GM2A, GMCL1,
GMCL2, GMEB1, GMPPA, GMPR, GMPR2, GNA12, GNAI3, GNAZ, GNB1L, GNB2, GNB4, GNE, GNG3, GNG5, GNG8, GNL2, GNPAT, GNPDA1, GNPDA2, GNPNAT1, GNPTAB, GOLGA2, GOLGA5, GOLGA7, GOLIM4,
GOLM2, GOLPH3L, GOPC, GORAB, GORASP1, GORASP2, GOT1, GOT2, GP1BB, GP5, GP6, GPATCH3, GPATCH4, GPBP1, GPBP1L1, GPC3, GPER1, GPKOW, GPM6B, GPN2, GPN3, GPR108, GPR141, GPR148, GPR151,
GPR157, GPR183, GPR19, GPR62, GPR85, GPRIN1, GPX2, GPX7, GRAMD2B, GRB10, GRB2, GRHL3, GRIPAP1, GRK4, GRK6, GRPEL2, GRWD1, GSE1, GSK3A, GSKIP, GSR, GSTA1, GSTA2, GSTA4, GSTA7P,
GSTCD, GSTO1, GSTP1, GTF2A1, GTF2E1, GTF2F1, GTF2I, GTF2IRD1, GTF3A, GTF3C3, GTPBP1, GTPBP10, GTPBP2, GTPBP3, GTPBP4, GTSF1, GUCY1B1, GUK1, GULP1, GUSB, GYG1, GYPA, GYPB, GYPC, H1-0,
H1-2, H1-3, H1-4, H2AC11, H2AC12, H2AC13, H2AC15, H2AC17, H2AC20, H2AC21, H2AC25, H2AC4, H2AC6, H2AC7, H2AC8, H2AZ2, H2BC11, H2BC12, H2BC13, H2BC15, H2BC17, H2BC18, H2BC21, H2BC26, H2BC3,
H2BC4, H2BC5, H2BC7, H2BC8, H2BC9, H3-3B, H3C10, H3C12, H3C13, H3C2, H3C4, H3C7, H4C11, H4C12, H4C16, H4C2, H4C3, H4C4, H4C5, H4C7, H4C8, H4C9, H6PD, HACD1, HACD2,
HACL1, HADHA, HADHB, HAGH, HAO2, HARS1, HARS2, HAUS2, HAUS3, HAUS4, HAUS8, HAX1, HBA1, HBBP1, HBD, HBP1, HBQ1, HCFC1R1, HCG11, HCG18, HCG25, HDAC1, HDAC2, HDAC6, HDAC8,
HDDC2, HDGFL2, HDGFL3, HDIP1, HEATR5A, HECTD1, HECTD3, HELB, HELLS, HELQ, HEMGN, HEPH, HERC1, HERPUD2, HES7, HEXB, HEXIM1, HEXIM2, HEYL, HFE, HFM1, HIBADH, HIGD2A, HIGD2B, HIKESHI,
HILPDA, HINT1, HINT3, HIPK1, HIPK2, HIRA, HIRIP3, HIVEP1, HJURP, HJV, HK2, HK3, HLA-E, HMBOX1, HMBS, HMGA1, HMGB1, HMGB2, HMGCL, HMGCR, HMGCS1, HMGN1, HMGN2, HMGN2P46, HMGN3,
HMGN4, HMMR, HMOX2, HNF1A-AS1, HNMT, HNRNPA1, HNRNPA1L2, HNRNPA1P10, HNRNPA2B1, HNRNPA3, HNRNPAB, HNRNPC, HNRNPD, HNRNPDL, HNRNPH1, HNRNPH2, HNRNPH3, HNRNPK, HNRNPLL, HNRNPR, HNRNPU, HNRNPUL1, HNRNPUL2, HNRNPUL2-BSCL2, HOMER1,
HOXB6, HOXB7, HOXB9, HOXC4, HOXC5, HOXC6, HOXC9, HP1BP3, HPD, HS1BP3, HS3ST3B1, HSBP1, HSD17B2, HSD17B4, HSF1, HSP90AB1, HSP90B1, HSPA13, HSPA4, HSPA5, HSPA8, HSPA9, HSPB3, HSPB6, HSPB8,
HSPH1, HTATIP2, HTATSF1, HTR3D, HYAL2, HYAL3, HYCC1, HYKK, IBA57, IBTK, ICA1, ICAM5, ICE1, ICMT, ID1, ID3, IDE, IDH1, IDH2, IDH3G, IDI1, IDS, IER5, IFI35, IFI44L,
IFI6, IFIT3, IFITM2, IFITM3, IFNAR2, IFNGR1, IFRD1, IFT122, IFT140, IFT46, IFT52, IFT56, IFT70B, IFT80, IFT81, IFT88, IFTAP, IGBP1, IGF1, IGF2BP2-AS1, IGF2BP3, IGFALS, IGFBP4, IGFBP5, IGFBP6,
IGFN1, IGSF22, IGSF9, IKBKB, IKBKE, IKBKG, IKZF1, IKZF4, IKZF5, IL10, IL10RA, IL15, IL15RA, IL18RAP, IL1A, IL20RB, IL22, IL2RA, IL2RG, IL3, IL36A, IL6, IL9, ILF2, ILRUN,
IMMP2L, IMP3, IMP4, IMPDH2, IMPG1, INAFM1, INCENP, ING2, ING3, ING4, INIP, INKA2, INO80, INO80B, INO80B-WBP1, INO80C, INO80E, INPP4A, INPP5B, INPPL1, INSIG1, INSIG2, INTS10, INTS12, INTS13,
INTS14, INTS4, INTS5, INTS6L, INTS7, INTS9, INTU, IP6K2, IPCEF1, IPMK, IPO7, IPPK, IQCB1, IQCF1, IQCF2, IQCH, IQCN, IQGAP2, IRAG2, IRAK4, IREB2, IRF2BP2, IRF3, ISCA1, ISCA2,
ISCU, ISG20, ISG20L2, ISL2, ISOC2, ISX, ISY1, ISY1-RAB43, ITFG1, ITGA10, ITGAV, ITGB1BP1, ITGB8, ITIH4, ITPKC, ITPRID2, ITSN1, IVNS1ABP, IZUMO1, JADE1, JAK2, JHY, JKAMP, JMY, JOSD1,
JOSD2, JPT1, JPT2, JRK, JUNB, KANSL1L, KANSL3, KAT2B, KAT7, KATNAL1, KATNB1, KAZALD1, KBTBD2, KBTBD4, KBTBD6, KBTBD8, KCNA2, KCNA7, KCNAB2, KCNC3, KCNG3, KCNH2, KCNH4, KCNH5, KCNJ12,
KCNK1, KCTD2, KCTD20, KCTD6, KCTD7, KCTD9, KDM1A, KDM2A, KDM2B, KDM3A, KDM4B, KDM4C, KDM5C, KDM6A, KDM7A, KDSR, KEAP1, KEL, KGD4, KHDC4, KIAA0040, KIAA0408, KIAA0513, KIAA0586, KIAA0753,
KIAA1143, KIAA1191, KIAA1328, KIF11, KIF13A, KIF15, KIF18A, KIF18B, KIF21A, KIF23, KIF24, KIF2B, KIF3A, KIF4A, KIF5A, KIFAP3, KIFBP, KIFC3, KIN, KIR3DL3, KLC1, KLC4, KLF1, KLF3, KLF6,
KLHDC10, KLHDC8B, KLHL20, KLHL21, KLHL22, KLHL23, KLHL27, KLHL28, KLHL32, KLHL36, KLHL40, KLHL41, KLHL6, KLKP1, KLLN, KMO, KMT2A, KMT2C, KMT2E, KMT5A, KNTC1, KPNA1, KPNA2, KPNA6, KRABD5,
KRAS, KRCC1, KRR1, KRT10, KRT10-AS1, KRT13, KRT15, KRT18, KRT39, KRT5, KRT6C, KRT77, KRT8, KRTAP10-5, KRTAP10-6, KRTAP12-1, KRTAP2-4, KRTAP20-2, KRTAP3-3, KRTCAP2, KTN1, KTN1-AS1, KXD1, L3HYPDH, LAMC1,
LAMP1, LAMTOR2, LAMTOR5, LANCL1, LANCL2, LAPTM4A, LAPTM4B, LAPTM5, LARP1B, LARP4, LARP7, LARS1, LARS2, LASP1, LBR, LBX2, LCA5, LCK, LCMT1, LCOR, LCORL, LCP1, LCP2, LCTL, LDAF1,
LDB1, LDHA, LDLR, LENEP, LENG1, LENG9, LEPR, LEPROT, LETM2, LETMD1, LGALS8-AS1, LIAS, LIMS1, LIN28B, LIN37, LIN52, LIN54, LIN7C, LIN9, LINC00200, LINC00235, LINC00242, LINC00265, LINC00273, LINC00312,
LINC00320, LINC00339, LINC00410, LINC00467, LINC00471, LINC00520, LINC00526, LINC00596, LINC00862, LINC01011, LINC01555, LINC02716, LINC02860, LINC02870, LINC02897, LINC03033, LINS1, LIPC, LIPH, LIPT1, LLPH, LMAN1, LMAN2, LMBR1, LMBRD1,
LMBRD2, LMLN, LMNA, LMNB1, LMNTD2, LMO2, LNP1, LNPK, LNX1, LOC100128288, LOC100129034, LOC100129361, LOC100130264, LOC100130331, LOC100130451, LOC100130691, LOC100131564, LOC100131655, LOC100132356, LOC100132781, LOC100133315, LOC100240734, LOC100270746, LOC100272217, LOC100287015,
LOC100287036, LOC100287944, LOC100288069, LOC100288842, LOC100288846, LOC100289230, LOC100289361, LOC100289495, LOC100379224, LOC100499484, LOC100505795, LOC100506023, LOC100506085, LOC100506548, LOC100506688, LOC100506713, LOC100506746, LOC100506844, LOC100507053, LOC100507194, LOC100507217, LOC100507250, LOC100507346, LOC100507377, LOC100507462,
LOC100507557, LOC100507577, LOC100507600, LOC100630918, LOC143666, LOC145783, LOC148696, LOC152225, LOC153684, LOC154872, LOC221122, LOC257396, LOC283693, LOC284788, LOC284837, LOC284865, LOC285629, LOC286059, LOC286114, LOC286238, LOC286367, LOC344967, LOC389247, LOC399715, LOC399815,
LOC400655, LOC401177, LOC440028, LOC440600, LOC440700, LOC441204, LOC554206, LOC642236, LOC643201, LOC643339, LOC643770, LOC644145, LOC644656, LOC644838, LOC645434, LOC646862, LOC646903, LOC647323, LOC648691, LOC652276, LOC653486, LOC653653, LOC727710, LOC728175, LOC728613,
LOC728752, LOC729506, LOC729609, LOC730159, LOC731424, LOC81691, LOC90834, LOC93622, LONP1, LONRF1, LOXL3, LPA, LPAL2, LPAR5, LPCAT2, LPCAT3, LPIN1, LPIN2, LPIN3, LPL, LPXN, LRIF1, LRIG2, LRP10, LRP11,
LRP12, LRP1B, LRP4, LRPPRC, LRR1, LRRC24, LRRC28, LRRC3C, LRRC40, LRRC41, LRRC45, LRRC46, LRRC47, LRRC52, LRRC57, LRRC58, LRRC59, LRRC61, LRRC72, LRRC8B, LRRC8D, LRRCC1, LRRFIP2, LRRN2, LRRN4,
LRSAM1, LRTM1, LRTOMT, LSG1, LSM12, LSM14A, LSM3, LSM5, LSMEM1, LSR, LTA4H, LTBP1, LTV1, LUC7L, LUC7L2, LUZP1, LUZP6, LY6H, LY96, LYAR, LYL1, LYN, LYPD2, LYPLA1, LYRM1,
LYRM4, LYRM7, LYSMD1, LYSMD3, LYVE1, LYZL1, LZIC, LZTFL1, LZTS2, M6PR, MACC1, MACO1, MAD1L1, MAD2L1, MAD2L1BP, MADD, MAFF, MAFG, MAFG-AS1, MAGEA12, MAGEH1, MAGT1, MAIP1, MAK16, MALL,
MAML1, MAMSTR, MAN1A2, MAN1B1, MAN2A1, MANBA, MANSC1, MANSC4, MAOA, MAP10, MAP1A, MAP1B, MAP1LC3B2, MAP1S, MAP2K1, MAP2K2, MAP2K5, MAP2K6, MAP2K7, MAP3K11, MAP3K7, MAP4, MAP7, MAP7D1, MAPK1,
MAPK12, MAPK14, MAPK1IP1L, MAPK3, MAPK6, MAPK8IP3, MAPKAPK3, MAPKAPK5, MAPKAPK5-AS1, MAPRE3, MARCHF6, MARCHF7, MARCKS, MARCKSL1, MARF1, MARK2P9, MARS2, MASTL, MAT2A, MATCAP2, MATN1, MATR3, MAU2, MAX, MBD4,
MBIP, MBLAC1, MBLAC2, MBNL1, MBTD1, MBTPS1, MCCC1, MCCC2, MCEE, MCL1, MCM2, MCM4, MCMBP, MCPH1, MCRIP1, MCRS1, MCTS1, MDC1, MDH1, MDH1B, MDH2, MDK, MDM2, ME1, MEAF6,
MECP2, MED1, MED13, MED13L, MED15, MED16, MED18, MED19, MED20, MED22, MED27, MED30, MED4, MED8, MEGF8, MEIG1, MEIOB, MEIS1, MEIS2, MELTF, MEMO1, MEN1, MEPCE, MEPE, MESD,
MESP2, MET, METAP1, METAP2, METTL1, METTL13, METTL15, METTL16, METTL18, METTL21A, METTL25B, METTL3, METTL4, MFAP1, MFGE8, MFHAS1, MFN1, MFN2, MFSD11, MFSD12, MFSD2B, MFSD8, MGA, MGAT4C, MGC72080,
MGME1, MGRN1, MGST2, MGST3, MIA-RAB4B, MIA2, MIAT, MICAL1, MICALL1, MICALL2, MICOS10, MICOS10-NBL1, MICU1, MICU2, MID1, MID1IP1, MIDEAS, MIDN, MIEF2, MIF, MIIP, MIMS2, MINDY2, MINDY4, MINPP1,
MIOX, MIR1-2, MIR106B, MIR1178, MIR1181, MIR1204, MIR1205, MIR1207, MIR1208, MIR1224, MIR1228, MIR1248, MIR1265, MIR1276, MIR128-1, MIR1288, MIR1292, MIR1293, MIR1296, MIR1304, MIR1307, MIR130A, MIR130B, MIR1324, MIR133A1,
MIR142, MIR144, MIR1468, MIR148A, MIR148B, MIR155, MIR17, MIR1827, MIR18A, MIR192, MIR193B, MIR196A1, MIR1973, MIR19A, MIR19B1, MIR200C, MIR20A, MIR21, MIR2110, MIR216B, MIR22, MIR223, MIR22HG, MIR23C, MIR25,
MIR29A, MIR301B, MIR3064, MIR30B, MIR30C1, MIR3122, MIR3130-1, MIR3130-2, MIR3143, MIR3150A, MIR3150B, MIR3155A, MIR3155B, MIR3175, MIR3184, MIR3189, MIR3190, MIR3191, MIR3193, MIR3198-1, MIR3198-2, MIR320A, MIR326, MIR330, MIR335,
MIR33B, MIR3615, MIR3620, MIR3622A, MIR3622B, MIR3648-1, MIR3652, MIR3654, MIR3656, MIR365A, MIR3660, MIR3661, MIR3662, MIR3667HG, MIR3678, MIR3679, MIR3687-1, MIR3688-1, MIR3688-2, MIR381, MIR3911, MIR3912, MIR3917, MIR3918, MIR3924,
MIR3925, MIR3926-1, MIR3926-2, MIR3935, MIR423, MIR4258, MIR4271, MIR4276, MIR4280, MIR4295, MIR4320, MIR4426, MIR4435-1, MIR4435-2, MIR4449, MIR4461, MIR4478, MIR4479, MIR4492, MIR4497, MIR449C, MIR4503, MIR4505, MIR4514, MIR4515,
MIR4518, MIR451A, MIR451B, MIR4523, MIR4524A, MIR4531, MIR4536-1, MIR4633, MIR4636, MIR4645, MIR4646, MIR4647, MIR4648, MIR4651, MIR4657, MIR4664, MIR4666A, MIR4677, MIR4678, MIR4687, MIR4691, MIR4695, MIR4698, MIR4703, MIR4706,
MIR4707, MIR4710, MIR4713, MIR4716, MIR4721, MIR4727, MIR4729, MIR4732, MIR4734, MIR4736, MIR4738, MIR4764, MIR4767, MIR4781, MIR4788, MIR4792, MIR484, MIR486-1, MIR487B, MIR5047, MIR505, MIR539, MIR548AI, MIR548AJ2, MIR548B,
MIR548N, MIR548Q, MIR557, MIR558, MIR570, MIR577, MIR580, MIR583, MIR586, MIR610, MIR611, MIR615, MIR626, MIR632, MIR636, MIR638, MIR655, MIR658, MIR663A, MIR663B, MIR759, MIR760, MIR762, MIR889, MIR9-1HG
